Organism: Homo sapiens
Source: miEAA, NPInter mature

microRNAs (52):
hsa-miR-1297, hsa-miR-1305, hsa-miR-153-3p, hsa-miR-186-3p, hsa-miR-190a-5p, hsa-miR-190b-5p, hsa-miR-200a-3p, hsa-miR-2054, hsa-miR-20b-3p, hsa-miR-214-3p, hsa-miR-24-2-5p, hsa-miR-25-3p, hsa-miR-26a-2-3p, hsa-miR-26b-3p, hsa-miR-302a-3p, hsa-miR-302b-3p, hsa-miR-302d-3p, hsa-miR-3133, hsa-miR-3155a, hsa-miR-3166, hsa-miR-32-3p, hsa-miR-335-3p, hsa-miR-363-3p, hsa-miR-367-3p, hsa-miR-4284,
hsa-miR-4307, hsa-miR-4317, hsa-miR-4465, hsa-miR-448, hsa-miR-484, hsa-miR-493-3p, hsa-miR-498-5p, hsa-miR-514b-3p, hsa-miR-548a-5p, hsa-miR-548b-3p, hsa-miR-548c-3p, hsa-miR-548d-3p, hsa-miR-548h-5p, hsa-miR-548i, hsa-miR-548j-5p, hsa-miR-548m, hsa-miR-548w, hsa-miR-559, hsa-miR-568, hsa-miR-590-3p, hsa-miR-628-3p, hsa-miR-761, hsa-miR-889-3p, hsa-miR-9-3p, hsa-miR-922,
hsa-miR-92a-1-5p, hsa-miR-92b-3p

microRNA set: ZDHHC6
